mos
Homo sapiens, Harmonizome dataset GeneRIF Biological Term Annotations

v-mos Moloney murine sarcoma viral oncogene homolog. MOS is a serine/threonine kinase that activates the MAP kinase cascade through direct phosphorylation of the MAP kinase activator MEK (MAP2K1; MIM 176872) (Prasad et al., 2008 [PubMed 18246541]).[supplied by OMIM, Jul 2009] (NCBI Entrez Gene Database, 4342)

Set type: biological term
Association: gene-biological term associations from literature-supported statements describing functions of genes
Measurement: association by literature curation

Genes (10):
CDK1 FBXO43 HSP90B1 IL10 MAPT MIR193B MOS PRR13 THBS1 TP53
